Set: Regulation Of TP53 Activity Thru Acetylation R-HSA-6804758
Species: Homo sapiens
Database: Enrichr library Reactome 2022
Set type: genes taking part in a curated pathway
Resource: https://reactome.org/download-data

Genes (29):
HDAC1, MEAF6, BRD1, PDZD2, CHD4, GATAD2A, BRD7, AKT2, CHD3, KAT6A, MTA2, PIP4K2B, TP53, EP300, MAP2K6, DPEP3, GATAD2B, PIP4K2A, PIP4K2C, PIP4P1, RBBP7, PML, RBBP4, AKT1, HDAC2,
ING3, ING5, BRPF3, AKT3
